GO term: trimethyllysine dioxygenase activity
Species: Bos taurus
Database: Gene Ontology annotations
Description: Catalysis of the reaction: 2-oxoglutarate + N(6),N(6),N(6)-trimethyl-L-lysine + O2 = 3-hydroxy-N(6),N(6),N(6)-trimethyl-L-lysine + CO2 + succinate.
Identifier: GO:0050353
Parent terms: is a 2-oxoglutarate-dependent dioxygenase activity
Aspect: molecular function
Evidence codes: IEA electronic annotation; ISS sequence or structural similarity

Genes annotated directly (1):
- TMLHE (trimethyllysine hydroxylase, epsilon): enables, IEA; ISS
